Organism: Bos taurus
Source: Gene Ontology annotations
Aspect: biological process
Evidence codes: IEA electronic annotation; ISS sequence or structural similarity

Genes annotated directly (5):
- DCUN1D1: involved in, IEA
- DCUN1D2: involved in, IEA
- DCUN1D3: involved in, ISS; IEA
- DCUN1D5: involved in, ISS; IEA
- HIF1A (hypoxia inducible factor 1 subunit alpha): involved in, IEA; ISS

GO term: regulation of protein neddylation
Any process that modulates the frequency, rate or extent of protein neddylation.
Identifier: GO:2000434
Synonyms: regulation of RUB1-protein conjugation
Parent terms: is a regulation of protein modification by small protein conjugation or removal
Regulates: regulates protein neddylation
Child terms with annotated genes: negative regulation of protein neddylation (1); positive regulation of protein neddylation (4)
